Organism: Macaca mulatta
Source: Gene Ontology annotations
Aspect: biological process
Evidence codes: IEA electronic annotation; ISS sequence or structural similarity

Genes annotated directly (2):
- SULF1 (sulfatase 1): involved in, ISS; IEA
- SULF2 (sulfatase 2): involved in, IEA

GO term: esophagus smooth muscle contraction
A process in which force is generated within smooth muscle tissue, resulting in a change in muscle geometry. This process occurs in the esophagus. Force generation involves a chemo-mechanical energy conversion step that is carried out by the actin/myosin complex activity, which generates force through ATP hydrolysis. The esophagus is the muscular membranous segment between the pharynx and the stomach in the upper gastrointestinal tract.
Identifier: GO:0014846
Parent terms: is a gastro-intestinal system smooth muscle contraction
